# cadmium ion transmembrane transporter activity

Organism: Pseudomonas aeruginosa PAO1
Source: Gene Ontology annotations
Aspect: molecular function
Evidence codes: IBA biological aspect of ancestor

Enables the transfer of cadmium (Cd) ions from one side of a membrane to the other.

Genes annotated directly (3):
- PA2435 (cation-transporting P-type ATPase): enables, IBA
- PA3690 (metal-transporting P-type ATPase): enables, IBA
- PA3963 (transporter): enables, IBA

Identifier: GO:0015086
Parent terms: is a transition metal ion transmembrane transporter activity
